Organism: Saccharomyces cerevisiae S288C
Source: Saccharomyces Genome Database phenotype annotations

Genes whose perturbation gives this phenotype (1):
- LNP1 (Lnp1p): null, classical genetics, required for rapamycin-induced ER-phagy, assayed by monitoring defects in vacuolar translocation and PMID:29915089

Phenotype: reticulophagy: absent (sirolimus)
Parent terms: is a reticulophagy: absent
